Organism: Saccharomyces cerevisiae S288C
Source: Gene Ontology annotations
Aspect: biological process
Evidence codes: IMP mutant phenotype

Complexes and other annotated entities (1):
- CCR4-NOT mRNA deadenylase complex: involved in, IMP (has input DEF1; has target end location ribosome) PMID:41807049

GO term: regulation of translation by machinery localization
Any process in which proteins and protein complexes involved in translation are transported to, or maintained in, a specific location.
Identifier: GO:0043143
Synonyms: establishment and maintenance of translational machinery localization; establishment and maintenance of translational protein localization; regulation of translation by machinery localisation; translational machinery localization; translational protein localization
Parent terms: is a regulation of translation; is a intracellular protein localization; part of translation
